# HIF3A (hypoxia inducible factor 3 subunit alpha)

Organism: Homo sapiens
Source: ChEA3 tissue library, all tissues
Content: genes co-expressed with the factor in samples of this tissue

Co-expressed genes (300):
PFN1P10 KCNJ15 KNL1 APOOL CST2 RP11-217O12.1 XAGE1A XAGE1B CAVIN3 ACTBP6 CST1 SPANXC BMP4 PHYHD1 RPL39P5 CST4 AC000367.1 PPIAP22 S100A4 CTB-102L5.4 SPANXB1 S100A3 PLP2 PHLDA2 MTRNR2L3
CTA-714B7.4 CTC-448F2.3 RP11-147K6.2 CKLF RP11-804H8.5 RP11-126D17.1 CST3 MRPL2 LDHAP3 OCIAD2 MTRNR2L10 SENP3-EIF4A1 HMGA1P1 AC003005.4 POTEJ KRT19P1 LDHAP7 RP11-509M23.1 EEF1A1P17 C19orf33 RP3-406A7.3 AC104076.2 TGFB1I1 PRSS3 MYL6P2
RP11-44N17.1 TGFBR3L RP11-481K9.4 KRT8P5 RP3-499B10.3 S100A6 HMGB1P12 EMP3 GAPDHP70 COX5BP1 EIF5AL1 AL772307.1 RP11-344H11.5 PLAU RP11-166J22.1 RPS14P8 RP11-305L7.5 ARL2 HLA-K RP11-641C17.1 RNASEK-C17orf49 AMFR KRT8P13 PFN1P11 CFL1
GAPDHP51 URGCP-MRPS24 MTCYBP3 MICOS13 NDUFS8 ACTBL2 PRSS23 EEF1A1P29 PLEK2 TMSB4X RNF168 EIF4A1P10 MYADML RP11-440K22.1 RP11-494K3.2 MRPL14 TSC22D3 EIF6 ACTBP14 FKBP1A POLR2L DAMA-236L13.20 BABAM1 TMEM171 ACTG1P21
APCDD1L IFI27 AC007679.1 KRT8P18 S100A16 P2RY2 KRT18P65 S100A10 MYDGF CLIC1 ABC7-42391500H16.4 SMIM29 LPIN3 HMGN2P3 RP11-307I14.2 CCDC124 SLCO4A1 RAET1G ZNF688 AC013410.1 SLC29A1 RTL8A NDUFC2 RP11-352E6.2 PTGDR
PRICKLE4 EFCAB14P1 SPATA4 RPS4XP22 KLRB1 PDCD4 WDR83OS HMGA1 GALK1 TECRP2 RPS7P6 TMEM147 MEA1 KRT8P34 FOS UQCR11 ZNG1C DAP DUSP1 CTD-2061E19.1 SRPX LDHAP4 MYEOV NFKBIA EIF4A1P4
CFL1P4 NOG ADRA1B RP11-157J24.1 EEF1A1P10 KRTAP12-3 RP11-795H16.2 BTBD7P1 AC006483.5 PPP1R15A LYPD4 RP4-803A2.1 TMEM244 S100A13 SLC25A45 CXCR4 ACTG1P15 BST2 ADIRF ACTBP11 RPL7AP38 GAPDHP29 KRT8P36 KRTAP12-2 SF3A3P1
C10orf55 ANAPC11 PYURF MIXL1 NEK8 TSPO EI24 NAP1L4P3 MRPL50P2 TNFRSF12A RPS3AP22 BTN3A2 RP13-672B3.2 CTC-512J14.7 PIH1D1 MTRNR2L4 LRRC69 WFDC10B VDAC1P11 RPL29P19 TMEM92 RP11-104D3.2 RP11-490K7.1 CTC-260F20.3 RABAC1
SLC39A13 UCHL3 RP11-330L19.2 RP11-388B24.4 RP11-289I10.2 TMEM179B MTRNR2L6 CPNE1 RP11-267J23.1 EEF1A1P16 CISD1 EXOC5P1 RP4-765C7.2 ACTG1P24 RP11-24H1.1 PKMP2 CLPP ATP5F1EP2 KRT8P21 TNFAIP3 DIS3L COL13A1 SIX1 CKS1BP6 MANBAL
FKBP7 NUDT22 RP11-274E7.2 ELK3 KRT8P43 RP11-389O22.4 RNH1 ADAMTSL5 MIF ALDOAP1 MAP1LC3B2 AC006509.7 STAMBPL1 LMNA PTGR3 AC241585.1 RP11-618N24.1 TNFSF13B RP11-416L21.2 RP11-95M15.2 H3-5 PEDS1-UBE2V1 CMTM7 AC005795.1 RPL32P9
AAMDC PDLIM4 CTD-2410N18.5 EEF1A1P7 RSU1P1 RP11-599B13.6 JSRP1 RP1-144F13.4 CUTA MED19 PSME2P2 NDUFB6 RTL8C CTB-85P21.1 RPL36AL SLC35A2 RPS4XP10 IFITM4P RP11-745O10.4 DDA1 GPER1 NT5E REXO2 HEPACAM HNRNPA1P46
RGS1 RP4-570O12.2 RP11-214N15.5 HNRNPKP3 SLC60A2P1 RPS15AP25 XXYAC-YRM2136_A.2 EEF1A1P28 SMAGP RPL36AP6 APOBEC3D FOSL1 LGALS1 EEF1A1P15 NELFE RP1-228H13.1 NPRL2 RP11-259P6.3 PCDHGB1 MOGAT3 TECR ESAM CAPG ABHD14A ATP5MC2P1
